Relations of Homo sapiens LSM4 in MSigDB transcription factor motif sets, through Pathway Commons

LSM4 has its expression controlled by ELK1; ZBTB14.